Relations of Homo sapiens IGLL5 in curated interaction databases, through Pathway Commons

IGLL5 interacts with ADGRG1 (BioGRID) [PMID 33961781]; AGPAT1 (BioGRID) [PMID 33961781]; ALDH3A1 (IntAct/BioGRID) [PMID 28514442, 33961781]; ART5 (BioGRID) [PMID 33961781]; ASCC1 (IntAct/BioGRID) [PMID 26186194, 28514442, 33961781]; BRD4 (BioGRID) [PMID 32416067]; C18orf21 (BioGRID) [PMID 33961781]; CA8 (IntAct/BioGRID) [PMID 26186194, 28514442, 33961781]; CCR1 (BioGRID) [PMID 33961781]; CD151 (BioGRID) [PMID 33961781]; CFTR (IntAct) [PMID 29924966]; CIR1 (BioGRID) [PMID 33961781]; CNTNAP3 (BioGRID) [PMID 33961781]; CNTNAP3B (BioGRID) [PMID 33961781]; CRLF1 (BioGRID) [PMID 33961781]; CSNK2A2 (BioGRID) [PMID 35271311]; CSPG4 (BioGRID) [PMID 33961781]; CST4 (BioGRID) [PMID 24981860]; DCAF4 (BioGRID) [PMID 30945288]; DDX19B (IntAct/BioGRID) [PMID 26186194, 28514442]; DDX31 (IntAct/BioGRID) [PMID 28514442, 33961781]; DHRS12 (BioGRID) [PMID 33961781]; EBF2 (BioGRID) [PMID 33961781]; EEF1A2 (BioGRID) [PMID 33961781]; EGFL8 (BioGRID) [PMID 33961781].
IGLL5 interacts with EGFR (BioGRID) [PMID 28065597]; ENG (IntAct/BioGRID) [PMID 31540324]; EZH2 (BioGRID) [PMID 24457600]; FANCD2 (BioGRID) [PMID 31180492]; FGFR3 (BioGRID) [PMID 33961781]; FGFR4 (BioGRID) [PMID 33961781]; FKBP10 (BioGRID) [PMID 33961781]; FN1 (BioGRID) [PMID 23750785]; FNDC1 (BioGRID) [PMID 33961781]; FNDC5 (BioGRID) [PMID 33961781]; FOXN3 (BioGRID) [PMID 33961781]; FRMD1 (IntAct/BioGRID) [PMID 28514442, 33961781]; GABPA (BioGRID) [PMID 33961781]; GJB5 (BioGRID) [PMID 33961781]; GNG8 (BioGRID) [PMID 33961781]; GOT1 (BioGRID) [PMID 33961781]; GUSB (BioGRID) [PMID 33961781]; HBB (BioGRID) [PMID 33961781]; HBQ1 (BioGRID) [PMID 33961781]; HDAC9 (BioGRID) [PMID 33961781]; HLA-F (BioGRID) [PMID 33961781]; HSF1 (BioGRID) [PMID 36339263]; HSPA5 (BioGRID) [PMID 33961781]; IDUA (BioGRID) [PMID 33961781]; IGLC2 (IntAct/BioGRID) [PMID 28514442].
IGLL5 interacts with IGLC3 (IntAct/BioGRID) [PMID 28514442]; IGLC7 (IntAct) [PMID 28514442]; IGLL1 (IntAct/BioGRID) [PMID 26186194, 28514442, 33961781]; ITGA7 (BioGRID) [PMID 33961781]; ITGA9 (IntAct/BioGRID) [PMID 28514442, 33961781]; ITLN2 (BioGRID) [PMID 33961781]; JUN (IntAct) [PMID 25609649]; KLK10 (BioGRID) [PMID 33961781]; LAMA5 (BioGRID) [PMID 33961781]; LOXL2 (BioGRID) [PMID 33961781]; MAN2B2 (BioGRID) [PMID 33961781]; MATN2 (BioGRID) [PMID 33961781]; MBNL1 (BioGRID) [PMID 33961781]; MGAT5B (BioGRID) [PMID 32296183]; MYCN (BioGRID) [PMID 35013218]; NEO1 (BioGRID) [PMID 33961781]; NOMO1 (BioGRID) [PMID 33961781]; NRSN1 (BioGRID) [PMID 33961781]; NTRK1 (BioGRID) [PMID 25921289]; OLFM2 (BioGRID) [PMID 33961781]; OR2A4 (BioGRID) [PMID 33961781]; PCSK9 (BioGRID) [PMID 33961781]; PHF11 (BioGRID) [PMID 33961781]; PIH1D1 (BioGRID) [PMID 28515276]; PINK1 (BioGRID) [PMID 33961781].
IGLL5 interacts with PISD (BioGRID) [PMID 33961781]; PLXNA3 (BioGRID) [PMID 33961781]; PLXNB2 (BioGRID) [PMID 33961781]; PML (BioGRID) [PMID 34795231]; POTEF (BioGRID) [PMID 33961781]; PPP2R2B (BioGRID) [PMID 33961781]; PRKX (BioGRID) [PMID 33961781]; PTDSS1 (BioGRID) [PMID 33961781]; QDPR (BioGRID) [PMID 33961781]; RAB1A (BioGRID) [PMID 26186194, 28514442, 33961781]; RANBP9 (BioGRID) [PMID 34383978, 35833506]; RHBDD1 (BioGRID) [PMID 33961781]; RIBC1 (BioGRID) [PMID 33961781]; RIPPLY3 (BioGRID) [PMID 33961781]; RNF2 (BioGRID) [PMID 24457600]; RPTOR (BioGRID) [PMID 25940091]; RUNX2 (BioGRID) [PMID 33961781]; SCGB1D1 (BioGRID) [PMID 33961781]; SEMA3B (BioGRID) [PMID 33961781]; SEMA4G (BioGRID) [PMID 33961781]; SFXN4 (BioGRID) [PMID 33961781]; SNIP1 (BioGRID) [PMID 30404004]; SNX27 (IntAct/BioGRID) [PMID 28514442, 33961781]; SSBP2 (BioGRID) [PMID 33961781]; SSUH2 (BioGRID) [PMID 33961781].
IGLL5 interacts with ST6GALNAC6 (BioGRID) [PMID 33961781]; STX17 (BioGRID) [PMID 33961781]; SUN2 (BioGRID) [PMID 33961781]; SUSD3 (IntAct/BioGRID) [PMID 26186194, 28514442, 33961781]; SUZ12 (BioGRID) [PMID 24457600]; TADA2A (BioGRID) [PMID 33961781]; TIMM10 (BioGRID) [PMID 33961781]; TK1 (BioGRID) [PMID 33961781]; TMEM132A (BioGRID) [PMID 33961781]; TMEM176B (BioGRID) [PMID 33961781]; TMEM39B (BioGRID) [PMID 33961781]; TNIP1 (BioGRID) [PMID 36898370]; TRIM31 (BioGRID) [PMID 34650049]; TRIM67 (BioGRID) [PMID 36215168]; TRIM68 (IntAct/BioGRID) [PMID 28514442]; TSPAN11 (IntAct/BioGRID) [PMID 28514442, 33961781]; TTC13 (BioGRID) [PMID 33961781]; TTC17 (BioGRID) [PMID 33961781]; UBE2U (BioGRID) [PMID 33961781]; ULBP1 (IntAct/BioGRID) [PMID 28514442, 33961781]; USB1 (BioGRID) [PMID 33961781]; ZG16B (BioGRID) [PMID 24981860]; ZNHIT2 (BioGRID) [PMID 24981860].